# Choroidal dystrophy central areolar

Organism: Homo sapiens
Source: Enrichr library Rare Diseases GeneRIF ARCHS4 Predictions
Set type: genes associated with a disease
Resource: https://www.ncbi.nlm.nih.gov/gene/about-generif

Genes (200):
PCDHB11, FFAR4, PREB, C11orf71, PTEN, EYS, OTULINL, RAD52, FAM184A, PDE6B, FNIP1, CHGB, RP5-1000K24.2, GPN2, EEF1AKMT3, LHFPL5, MRLN, SEC22B, TOR1AIP2, PHKG1, C2orf81, FYB2, ABHD17AP1, RPL32P26, DRC8,
NEUROD1, MTHFD1L, ATP6V1E2, KRT18P23, EPYC, GSTO2, KRT18P35, KRT8P45, MORN3, AC090505.5, TMED4, ERLN, TCF23, KRT18P38, RTCB, MTO1, CADPS, MPV17, ZNF35, GPT, FER1L5, CFAP97D1, TSC1, MYCBPAP, WNT4,
KRT18P14, KB-1980E6.2, RP11-77H9.1, PLGRKT, RGPD5, TMEM67, INO80D, AP006285.2, CCDC30, NAA20, THAP5, SCG5, AKR7L, AZIN2, ASIC4, MAGEA12, ADAM3A, CFAP92, NCMAP, BEX1, HSD17B13, TMED3, CXADRP1, ACY3, NCAPH2,
SYTL4, PDE6A, AC010731.6, PAPOLG, ZNF568, NFX1, DNAJC3, GDF5-AS1, CEP126, RP11-9L18.2, OIP5, HYKK, PIGP, STPG1, MEIOC, STAP2, ZNF662, TUBGCP3, ZNF385C, AGBL4, FXYD2, RAB33B, SLC35G2, DTD2, FBXO48,
RP11-927P21.9, LRRC36, LGALSL, SPATA6L, GABRA5, GDF2, PABPC1L2A, ZNF483, YWHAQP5, ETNK1, SSR4, MTFMT, SANBR, CACUL1, AP4S1, AC156455.2, SCG3, CYSTM1, RFX6, MCF2L2, ZNF707, ZNF101, FBXO36, TM4SF4, SLC41A3,
RIN2, RP11-278J20.2, ZBTB8B, SMIM2, SPAG16, PRTFDC1, LLNLR-285B5.1, SCGB2A1, PCDHGA8, OLA1P3, ERO1A, CEP112, LIN7C, INTS6, FOXA3, AL365202.1, BCL7B, FAM181A, RP11-266L9.1, FICD, TMEM236, ZNF891, TSPYL1, GNGT2, KANSL1L,
RP11-460G11.2, MARVELD2, RGR, SCGN, GCG, C2orf92, CRX, AFG1L, CCDC158, RP11-39E3.4, RP11-109P14.8, ENPP5, CSNK1A1, RP11-307A17.2, RP1-179P9.3, KRT18P3, ZNF774, CCDC38, SLU7, KRT18P68, PRXL2C, PDXDC2P, TTR, SYNE4, ZFAND4,
CPE, MCOLN3, ZNF713, SAR1B, GSG1, BCO2, ACOT13, PTGR2, THUMPD1, RP11-15G8.1, FAM47E, BOP1, ICA1, FNDC11, SLC41A2, HCG4B, DCDC1, TMEM169, GTF2IRD2B, KRT18P26, AP006285.1, SLC30A8, OPRD1, RP11-379K17.5, ICA1L
